GO term: FACT complex
Species: Rattus norvegicus
Database: Gene Ontology annotations
Description: A histone chaperone complex that facilitates nucleosome disassembly and reassembly upon DNA or RNA polymerase passage.
Identifier: GO:0035101
Synonyms: Facilitates chromatin transcription complex
Parent terms: is a transcription elongation factor complex; part of chromatin
Aspect: cellular component
Evidence codes: IBA biological aspect of ancestor; IEA electronic annotation; ISO sequence orthology; ISS sequence or structural similarity

Genes annotated directly (4):
- Mms22l (MMS22-like, DNA repair protein): colocalizes with, IEA | part of, ISO
- Ssrp1 (structure specific recognition protein 1): part of, IBA; ISO
- Supt16h (SPT16 homolog, facilitates chromatin remodeling subunit): part of, IEA; ISO
- Tonsl (tonsoku-like, DNA repair protein): colocalizes with, ISS; IEA | part of, ISO
